# histone mRNA stem-loop binding complex

Organism: Canis lupus familiaris
Source: Gene Ontology annotations
Aspect: cellular component
Evidence codes: IEA electronic annotation

A protein-containing complex composed of a stem-loop binding protein (in most species SLBP) and its interacting partner (SLIP1 or MIF4GD in most species) that binds to the histone mRNA (hmRNA) 3-prime-stem-loop structure. Facilitates hmRNA translation initiation and may also be involved in its processing and nuclear export.

Genes annotated directly (2):
- MIF4GD (MIF4G domain containing): part of, IEA
- SLBP (stem-loop histone mRNA binding protein): part of, IEA

Identifier: GO:0062073
Parent terms: is a protein-containing complex; part of cytoplasm
